Gene list: neuron projection development (GO:0031175)
Species: Caenorhabditis elegans
Database: WormEnrichr library GO Biological Process AutoRIF
Set type: genes linked to the term through PubMed papers that mention both

Genes (100):
anc-1, bam-2, cbp-1, ced-10, ceh-14, ceh-22, cima-1, daf-16, daf-18, daf-2, daf-6, dgn-1, dig-1, dlk-1, dma-1, dmd-3, dsh-1, eat-4, egl-1, egl-20, erm-1, fmi-1, glr-1, hif-1, hlh-17,
hsf-1, hst-3.1, hst-3.2, ina-1, klc-2, let-502, lig-4, lim-6, lin-12, lin-14, lin-17, lin-23, madd-2, max-2, mbr-1, mec-3, mec-7, mig-1, mig-15, mig-2, mls-2, mnm-2, mnp-1, mnr-1, mom-5,
myo-3, nab-1, nlg-1, nrx-1, pha-2, pha-4, ppk-1, prk-2, prkl-1, ptr-10, ptrn-1, rab-3, rhgf-1, sam-10, sam-4, sax-1, sax-3, sax-7, sdn-1, sel-12, slt-1, spe-4, spon-1, sqv-1, syg-1,
syg-2, tph-1, tra-1, unc-101, unc-115, unc-116, unc-119, unc-14, unc-25, unc-3, unc-33, unc-34, unc-40, unc-44, unc-5, unc-51, unc-6, unc-73, unc-86, vab-1, vab-3, vab-8, vang-1, vglu-2, wve-1
